# single cytosine insertion binding

Organism: Schizosaccharomyces pombe
Source: Gene Ontology annotations
Aspect: molecular function
Evidence codes: IDA direct assay

Binding to a double-stranded DNA region containing a single cytosine insertion or a deletion that results in an unpaired cytosine.

Genes annotated directly (1):
- cmb1 (cytosine-mismatch-binding protein 1): enables, IDA PMID:11399082

Identifier: GO:0032141
Parent terms: is a single base insertion or deletion binding
